Organism: Mus musculus
Source: MSigDB 2026.2.Mm, GO biological process

Members (86):
- Trpv1 (transient receptor potential cation channel, subfamily V, member 1)
- Cd47 (CD47 antigen (Rh-related antigen, integrin-associated signal transducer))
- Insr (insulin receptor)
- Agxt2 (alanine-glyoxylate aminotransferase 2)
- Il10 (interleukin 10)
- Chrna9 (cholinergic receptor, nicotinic, alpha polypeptide 9)
- Cx3cr1 (C-X3-C motif chemokine receptor 1)
- Apoe (apolipoprotein E)
- Igf1 (insulin-like growth factor 1)
- Jak2 (Janus kinase 2)
- Adnp (activity-dependent neuroprotective protein)
- Ddah1 (dimethylarginine dimethylaminohydrolase 1)
- Arg2 (arginase type II)
- Crp (C-reactive protein, pentraxin-related)
- Rgn (regucalcin)
- Il6 (interleukin 6)
- Smad3 (SMAD family member 3)
- Oprm1 (opioid receptor, mu 1)
- Klf2 (Kruppel-like transcription factor 2 (lung))
- Mtor (mechanistic target of rapamycin kinase)
- Cd36 (CD36 molecule)
- Ptgis (prostaglandin I2 (prostacyclin) synthase)
- Klf4 (Kruppel-like transcription factor 4 (gut))
- Ticam1 (TIR domain containing adaptor molecule 1)
- Cpeb1 (cytoplasmic polyadenylation element binding protein 1)
- Il4 (interleukin 4)
- Sod2 (superoxide dismutase 2, mitochondrial)
- Sirpb1c (signal-regulatory protein beta 1C)
- Ptgs2 (prostaglandin-endoperoxide synthase 2)
- Khsrp (KH-type splicing regulatory protein)
- Gimap3 (GTPase, IMAP family member 3)
- Hsp90ab1 (heat shock protein 90 alpha (cytosolic), class B member 1)
- Itgb2 (integrin beta 2)
- Zc3h12a (zinc finger CCCH type containing 12A)
- Rock2 (Rho-associated coiled-coil containing protein kinase 2)
- Tlr5 (toll-like receptor 5)
- Ifng (interferon gamma)
- Tspo (translocator protein)
- Nfatc3 (nuclear factor of activated T cells, cytoplasmic, calcineurin dependent 3)
- Atp2b4 (ATPase, Ca++ transporting, plasma membrane 4)
- Acp5 (acid phosphatase 5, tartrate resistant)
- App (amyloid beta precursor protein)
- Jak3 (Janus kinase 3)
- Sigmar1 (sigma non-opioid intracellular receptor 1)
- Esr1 (estrogen receptor 1 (alpha))
- Klrk1 (killer cell lectin-like receptor subfamily K, member 1)
- Akt1 (Akt serine/threonine kinase 1)
- Hsp90aa1 (heat shock protein 90, alpha (cytosolic), class A member 1)
- Rac1 (Rac family small GTPase 1)
- Gla (galactosidase, alpha)
- Nosip (nitric oxide synthase interacting protein)
- Tlr4 (toll-like receptor 4)
- Hrh1 (histamine receptor H1)
- Tlr6 (toll-like receptor 6)
- Icam1 (intercellular adhesion molecule 1)
- Ptk2b (PTK2 protein tyrosine kinase 2 beta)
- Acvr2a (activin receptor IIA)
- Akt2 (Akt serine/threonine kinase 2)
- Ulbp1 (UL16 binding protein 1)
- Tlr2 (toll-like receptor 2)
- Dynll1 (dynein light chain LC8-type 1)
- Sirpa (signal-regulatory protein alpha)
- Dnm2 (dynamin 2)
- Aox1 (aldehyde oxidase 1)
- Asl (argininosuccinate lyase)
- Il1b (interleukin 1 beta)
- Epor (erythropoietin receptor)
- Ptger2 (prostaglandin E receptor 2 (subtype EP2))
- Sirpb1a (signal-regulatory protein beta 1A)
- Wdr35 (WD repeat domain 35)
- Smpd3 (sphingomyelin phosphodiesterase 3, neutral)
- Clec7a (C-type lectin domain family 7, member a)
- Ass1 (argininosuccinate synthetase 1)
- Ptx3 (pentraxin related gene)
- Pik3cb (phosphatidylinositol-4,5-bisphosphate 3-kinase catalytic subunit beta)
- Gimap5 (GTPase, IMAP family member 5)
- Aif1 (allograft inflammatory factor 1)
- Selenos (selenoprotein S)
- Pkd2 (polycystin 2, transient receptor potential cation channel)
- Clu (clusterin)
- H2-M3 (histocompatibility 2, M region locus 3)
- Sirpb1b (signal-regulatory protein beta 1B)
- Tnf (tumor necrosis factor)
- Npy (neuropeptide Y)
- Cav1 (caveolin 1, caveolae protein)
- Agt (angiotensinogen)

Gene list: GOBP_REGULATION_OF_NITRIC_OXIDE_METABOLIC_PROCESS
regulation of nitric oxide metabolic process
Exact source: GO:0080164
